# CASP7

Organism: Homo sapiens
Source: Harmonizome dataset Pathway Commons Protein-Protein Interactions
Set type: interacting protein
Association: protein-protein associations from low-throughput or high-throughput protein-protein interaction data
Measurement: association by data aggregation

caspase 7, apoptosis-related cysteine peptidase. This gene encodes a member of the cysteine-aspartic acid protease (caspase) family. Sequential activation of caspases plays a central role in the execution-phase of cell apoptosis. Caspases exist as inactive proenzymes which undergo proteolytic processing at conserved aspartic residues to produce two subunits, large and small, that dimerize to form the active enzyme. The precursor of the encoded protein is cleaved by caspase 3 and 10, is activated upon cell death stimuli and induces apoptosis. Alternatively spliced transcript variants encoding multiple isoforms have been observed for this gene. [provided by RefSeq, May 2012] (NCBI Entrez Gene Database, 840)

Genes (102):
ACIN1, APAF1, AR, ARHGDIA, ARHGDIB, ATN1, BAX, BCAP31, BIRC2, BIRC3, BIRC5, BIRC6, BIRC7, CAPN1, CASP10, CASP12, CASP2, CASP3, CASP6, CASP8, CASP9, CAST, CCT2, CDC42, CFLAR,
CLSPN, CNDP2, COPS6, CRYAB, CTSA, CTSG, CYCS, DCTN1, DFFA, DSP, EEF2, EIF2AK2, EIF2S1, EIF4H, FUS, GAS2, GBP2, GINS2, GNS, GOLGA3, GORASP1, GZMB, HNRNPA0, HSPA5, HTT,
IKBKE, IQGAP1, ITGA6, ITGB4, KRT18, LYN, MAPT, MAX, MEF2A, MEF2D, MVD, NEDD4, NEDD8, NUCB2, PAK2, PANX1, PARP1, PARP2, PARP3, PARP4, PEPD, PLA2G4B, PRKCZ, PSEN1, PSEN2,
PSIP1, PSME3, PTGES3, PTK2, PTMA, RAC1, RAD21, RAD51, RASA1, RB1, RNF7, ROCK1, RPS6KA1, SMPD1, SP1, SPTAN1, SRF, STAT1, STK24, TARDBP, TERF1, TNFRSF1A, UBC, UBE4B, VCP,
VIM, XIAP

Link: http://www.ncbi.nlm.nih.gov/gene/840
